Organism: Caenorhabditis elegans
Source: Alliance of Genome Resources disease annotations
Evidence codes: IEA electronic annotation

Associated genes (1):
- unc-3 (Transcription factor unc-3): implicated via orthology, IEA based on EBF3 (Hsa), kn (Dme)

Disease: hypotonia, ataxia, and delayed development syndrome
A syndrome that is characterized by congenital hypotonia, delayed psychomotor development, variable intellectual disability with speech delay, variable dysmorphic facial features, and ataxia, often associated with cerebellar hypoplasia and that has material basis in heterozygous mutation in the EBF3 gene on chromosome 10q26.
Identifier: DOID:0081176
Synonyms: EBF3-RELATED CONDITION; EBF3-RELATED DISORDER; HADDS
Parent terms: is a autosomal dominant disease; is a syndrome; is a Ataxia; is a Muscle Hypotonia; is a Developmental Disabilities
